GO term: metal cation:proton antiporter activity
Species: Canis lupus familiaris
Database: Gene Ontology annotations
Description: Enables the transfer of a solute or solutes from one side of a membrane to the other according to the reaction: metal ion(in) + H+(out) = metal ion(out) + H+(in).
Identifier: GO:0051139
Synonyms: metal ion:hydrogen antiporter activity; metal ion:proton antiporter activity
Parent terms: is a proton transmembrane transporter activity; is a metal cation:monoatomic cation antiporter activity
Child terms with annotated genes: lithium:proton antiporter activity (1); calcium:proton antiporter activity (2); sodium:proton antiporter activity (13); potassium:proton antiporter activity (12); zinc:proton antiporter activity (3)
Aspect: molecular function
Evidence codes: IBA biological aspect of ancestor; IEA electronic annotation; ISS sequence or structural similarity

Genes annotated directly (1):
- SLC11A1 (solute carrier family 11 member 1): enables, IBA; IEA; ISS

Further genes annotated to more specific terms (18):
GHITM LETM1 SLC30A1 SLC30A8 SLC38A3 SLC9A1 SLC9A2 SLC9A3 SLC9A4 SLC9A5 SLC9A6 SLC9A7 SLC9A8 SLC9A9 SLC9B2 SLC9C1 SLC9C2 SLC9D1
